Pathway: Ibutilide Action Pathway
Species: Homo sapiens
Database: SMPDB, Enrichment Map gene sets
Identifier: SMP0000332

Genes (47):
- ABCC8 (ATP binding cassette subfamily C member 8)
- ABCC9 (ATP binding cassette subfamily C member 9)
- ADRB1 (adrenoceptor beta 1)
- ALG10B (ALG10 alpha-1,2-glucosyltransferase B)
- ATP1A1 (ATPase Na+/K+ transporting subunit alpha 1)
- ATP1A2 (ATPase Na+/K+ transporting subunit alpha 2)
- ATP1A3 (ATPase Na+/K+ transporting subunit alpha 3)
- ATP1A4 (ATPase Na+/K+ transporting subunit alpha 4)
- ATP1B1 (ATPase Na+/K+ transporting subunit beta 1)
- ATP1B2 (ATPase Na+/K+ transporting subunit beta 2)
- ATP1B3 (ATPase Na+/K+ transporting subunit beta 3)
- ATP1B4 (ATPase Na+/K+ transporting family member beta 4)
- ATP2A2 (ATPase sarcoplasmic/endoplasmic reticulum Ca2+ transporting 2)
- CACNA1C (calcium voltage-gated channel subunit alpha1 C)
- CACNA1G (calcium voltage-gated channel subunit alpha1 G)
- CACNA1H (calcium voltage-gated channel subunit alpha1 H)
- CACNA2D2 (calcium voltage-gated channel auxiliary subunit alpha2delta 2)
- CACNB1 (calcium voltage-gated channel auxiliary subunit beta 1)
- CHRM2 (cholinergic receptor muscarinic 2)
- DLG1 (discs large MAGUK scaffold protein 1)
- FXYD2 (FXYD domain containing ion transport regulator 2)
- HCN4 (hyperpolarization activated cyclic nucleotide gated potassium channel 4)
- KCNA5 (potassium voltage-gated channel subfamily A member 5)
- KCND3 (potassium voltage-gated channel subfamily D member 3)
- KCNE1 (potassium voltage-gated channel subfamily E regulatory subunit 1)
- KCNE2 (potassium voltage-gated channel subfamily E regulatory subunit 2)
- KCNH2 (potassium voltage-gated channel subfamily H member 2)
- KCNIP2 (potassium voltage-gated channel interacting protein 2)
- KCNJ11 (potassium inwardly rectifying channel subfamily J member 11)
- KCNJ2 (potassium inwardly rectifying channel subfamily J member 2)
- KCNJ3 (potassium inwardly rectifying channel subfamily J member 3)
- KCNJ4 (potassium inwardly rectifying channel subfamily J member 4)
- KCNJ5 (potassium inwardly rectifying channel subfamily J member 5)
- KCNJ8 (potassium inwardly rectifying channel subfamily J member 8)
- KCNK1 (potassium two pore domain channel subfamily K member 1)
- KCNQ1 (potassium voltage-gated channel subfamily Q member 1)
- PLN (phospholamban)
- PRKACA (protein kinase cAMP-activated catalytic subunit alpha)
- PRKAR1A (protein kinase cAMP-dependent type I regulatory subunit alpha)
- RYR2 (ryanodine receptor 2)
- SCN5A (sodium voltage-gated channel alpha subunit 5)
- SLC8A1 (solute carrier family 8 member A1)
- SNTA1 (syntrophin alpha 1)
- SNTB1 (syntrophin beta 1)
- SNTB2 (syntrophin beta 2)
- TPM1 (tropomyosin 1)
- TPM2 (tropomyosin 2)
